alpha-1,4-glucan glucosyltransferase (UDP-glucose donor) activity
Rattus norvegicus, Gene Ontology annotations

Catalysis of the reaction: [(1->4)-alpha-D-glucosyl](n) + UDP-alpha-D-glucose = [(1->4)-alpha-D-glucosyl](n+1) + H+ + UDP.

Identifier: GO:0004373
Synonyms: glycogen (starch) synthetase activity; glyucogen (starch) synthase activity
Parent terms: is a alpha-1,4-glucan glucosyltransferase (NDP-glucose donor) activity; is a UDP-glucosyltransferase activity
Aspect: molecular function
Evidence codes: IBA biological aspect of ancestor; IDA direct assay; IEA electronic annotation; ISO sequence orthology; ISS sequence or structural similarity

Genes annotated directly (3):
- Epm2a (EPM2A glucan phosphatase, laforin): enables, IEA; ISO
- Gys1 (glycogen synthase 1): enables, IDA PMID:10572943; IDA PMID:6244274; IDA PMID:6449198; IDA PMID:7671134; 5 more
- Gys2 (glycogen synthase 2): enables, IDA PMID:11415431; IDA PMID:114169; IDA PMID:15138155; IDA PMID:1731614; 6 more
